cycledependent
Homo sapiens, Harmonizome dataset GeneRIF Biological Term Annotations

Set type: biological term
Association: gene-biological term associations from literature-supported statements describing functions of genes
Measurement: association by literature curation

Genes (67):
ANXA11, APOE, AURKB, BIRC3, BIRC5, BRCA1, CBX1, CCP110, CDC25C, CDC6, CDK4, CDT1, CIT, CITED1, CLCN3, CRYAB, DCK, DEFB103B, DEFB4A, DGUOK, DICER1, E2F4, EBNA1BP2, ERBB4, ESCO2,
FOXM1, GNL1, HSPA5, KIF18B, KIF4A, KPNA2, KPNB1, MAPK1, NACC1, NINL, NOLC1, NT5C1A, NUCLEOLIN, PCGF6, PCNA, PINX1, PNPLA6, PPP3R2, PRC1, PTP4A1, RAPGEF3, RBBP8, RBL2, S100A2, SDC4,
SERPINF1, SMAD3, STIL, TERF2, TERT, TGFB1, THG1L, THRB, TP53, TP73, TRRAP, TTK, TUBB3, VEGFA, ZBED1, ZC3HC1, ZNF143
